# Quinapril Metabolism Pathway

Organism: Mus musculus
Source: SMPDB, Enrichment Map gene sets
Note: members projected from human orthologs

Genes (1):
Ace

Identifier: SMP0000596
